Cell type: Pancreatic cell, Pancreas
Species: Mus musculus
Database: singleCellBase
Subtypes: Pancreatic delta cells; Pancreatic ductal cells; Pancreatic epithelial lineage cells; Pancreatic peptide-producing cells; Pancreatic stellate cells; Pancreatic tubular epithelium
Papers: Single-cell transcriptomics of 20 Mouse organs creates a Tabula Muris | Long-Term Correction of Diabetes in Mouse by In Vivo Reprogramming of Pancreatic Ducts | Defining multistep cell fate decision pathways during pancreatic development at single-cell resolution | Comprehensive single cell mRNA profiling reveals a detailed roadmap for pancreatic endocrinogenesis
Tissue: Pancreas

Markers, PMID 30283141 (3):
- Hhex (hematopoietically expressed homeobox)
- Pdx1 (pancreatic and duodenal homeobox 1)
- Sst (somatostatin)

Markers, PMID 29550076 (2):
Prom1, DBA lectin

Markers, PMID 29550076 (2):
- Sox9 (SRY (sex determining region Y)-box 9)
- Krt19 (keratin 19)

Markers, PMID 29550076 (2):
- Cd9 (CD9 antigen)
- Onecut2 (one cut domain, family member 2)

Markers, PMID 30737258 (2):
Pdx1 Prox1

Markers, PMID 30283141 (3):
Mafbneg, Ppy, Spp1

Markers, PMID 30283141 (2):
Pdgfra, Pdgfrb

Markers, PMID 31160421 (5):
- E-Cadherin
- Epcam (epithelial cell adhesion molecule)
- Mucin-1
- Nkx6-1 (NK6 homeobox 1)
- Sox9 (SRY (sex determining region Y)-box 9)
